positive regulation of immune response
Caenorhabditis elegans, Gene Ontology annotations

Any process that activates or increases the frequency, rate or extent of the immune response, the immunological reaction of an organism to an immunogenic stimulus.

Identifier: GO:0050778
Synonyms: up regulation of immune response; up-regulation of immune response; upregulation of immune response
Parent terms: is a positive regulation of immune system process; is a positive regulation of response to stimulus; is a regulation of immune response
Regulates: positively regulates immune response
Child terms with annotated genes: activation of immune response (4); positive regulation of adaptive immune response (1); positive regulation of humoral immune response (3); positive regulation of innate immune response (4)
Aspect: biological process
Evidence codes: IEA electronic annotation

Genes annotated directly (1):
- daf-16 (Forkhead box protein O): involved in, IEA

Further genes annotated to more specific terms (9):
- akir-1 (Akirin)
- atf-7 (Transcription factor atf-7)
- dkf-1 (Serine/threonine-protein kinase dkf-1)
- plc-1 (1-phosphatidylinositol 4,5-bisphosphate phosphodiesterase epsilon-1;Phosphoinositide phospholipase C)
- snf-12 (Sodium-dependent transporter snf-12)
- sta-2 (Signal transducer and activator of transcription b)
- tomm-70 (Mitochondrial import receptor subunit tomm-70)
- tpa-1 (Protein kinase C-like 1)
- Y17G9B.5 (Evolutionarily conserved signaling intermediate in Toll pathway, mitochondrial)
